Organism: Rattus norvegicus
Source: Gene Ontology annotations
Aspect: molecular function
Evidence codes: IEA electronic annotation; ISO sequence orthology

Genes annotated directly (4):
- Blm (BLM RecQ like helicase): enables, IEA; ISO
- Pot1 (protection of telomeres 1): enables, ISO
- Recql4 (RecQ like helicase 4): enables, ISO
- Wrn (WRN RecQ like helicase): enables, ISO

GO term: telomeric D-loop binding
Binding to a telomeric D-loop. A telomeric D-loop is a three-stranded DNA displacement loop that forms at the site where the telomeric 3' single-stranded DNA overhang (formed of the repeat sequence TTAGGG in mammals) is tucked back inside the double-stranded component of telomeric DNA molecule, thus forming a t-loop or telomeric-loop and protecting the chromosome terminus.
Identifier: GO:0061821
Synonyms: telomeric Displacement-loop binding
Parent terms: is a D-loop DNA binding
